# Regulation of expression of SLITs and ROBOs

Organism: Homo sapiens
Source: Harmonizome dataset Reactome Pathways 2024
Set type: pathway
Association: protein-pathway associations from curated pathways
Measurement: association by literature curation

Genes (159):
ADRM1, CASC3, COL4A5, CUL2, DAG1, EIF4A3, EIF4G1, ELOB, ELOC, ETF1, FAU, GSPT1, GSPT2, HOXA2, ISL1, LDB1, LHX2, LHX3, LHX4, LHX9, MAGOH, MAGOHB, MSI1, NCBP1, NCBP2,
PABPC1, PSMA1, PSMA2, PSMA3, PSMA4, PSMA5, PSMA6, PSMA7, PSMB1, PSMB2, PSMB3, PSMB4, PSMB5, PSMB6, PSMB7, PSMC1, PSMC2, PSMC3, PSMC4, PSMC5, PSMC6, PSMD1, PSMD11, PSMD12, PSMD13,
PSMD14, PSMD2, PSMD3, PSMD6, PSMD7, PSMD8, RBM8A, RBX1, RNPS1, ROBO1, ROBO2, ROBO3, RPL10, RPL10A, RPL10L, RPL11, RPL12, RPL13, RPL13A, RPL14, RPL15, RPL17, RPL18, RPL18A, RPL19,
RPL21, RPL22, RPL22L1, RPL23, RPL23A, RPL24, RPL26, RPL26L1, RPL27, RPL27A, RPL28, RPL29, RPL3, RPL30, RPL31, RPL32, RPL34, RPL35, RPL35A, RPL36, RPL36A, RPL36AL, RPL37, RPL37A, RPL38,
RPL39, RPL39L, RPL3L, RPL4, RPL41, RPL5, RPL6, RPL7, RPL7A, RPL8, RPL9, RPLP0, RPLP1, RPLP2, RPS10, RPS11, RPS12, RPS13, RPS14, RPS15, RPS15A, RPS16, RPS17, RPS18, RPS19,
RPS2, RPS20, RPS21, RPS23, RPS24, RPS25, RPS26, RPS27, RPS27A, RPS27L, RPS28, RPS29, RPS3, RPS3A, RPS4X, RPS4Y1, RPS4Y2, RPS5, RPS6, RPS7, RPS8, RPS9, RPSA, SEM1, SLIT1,
SLIT2, UBA52, UBB, UBC, UPF2, UPF3A, UPF3B, USP33, ZSWIM8

Link: https://reactome.org/PathwayBrowser/#/R-HSA-9010553
